Organism: Homo sapiens
Source: miEAA, NPInter precursor

microRNAs (2):
- hsa-mir-320a
- hsa-mir-6838

microRNA set: STAU2
